hct
Homo sapiens, Harmonizome dataset GeneRIF Biological Term Annotations

Set type: biological term
Association: gene-biological term associations from literature-supported statements describing functions of genes
Measurement: association by literature curation

Genes (17):
- ADD1 (adducin 1)
- CALCA (calcitonin related polypeptide alpha)
- CAV1 (caveolin 1)
- CD40LG (CD40 ligand)
- DNMT3A (DNA methyltransferase 3 alpha)
- EPO (erythropoietin)
- FLT3 (fms related receptor tyrosine kinase 3)
- HCK (HCK proto-oncogene, Src family tyrosine kinase)
- HDAC3 (histone deacetylase 3)
- KIR2DS2 (killer cell immunoglobulin like receptor, two Ig domains and short cytoplasmic tail 2)
- KIR2DS4 (killer cell immunoglobulin like receptor, two Ig domains and short cytoplasmic tail 4 (gene/pseudogene))
- NUSAP1 (nucleolar and spindle associated protein 1)
- PRSS1 (serine protease 1)
- PRSS2 (serine protease 2)
- RNH1 (ribonuclease/angiogenin inhibitor 1)
- TP53 (tumor protein p53)
- WT1 (WT1 transcription factor)
